Organism: Homo sapiens
Source: Harmonizome
Sets of genes/proteins extracted from pathway figures in research publications using optical character recognition, updated for 2024

## PMC2775047__F1
TLR Mediated Immune Responses in the Urinary Tract (Pathway Figure Optical Character Recognition, )
Genes: CD14, MAL, MYD88, TIRAP, TRAF6

## PMC2981460__F1
TGFB canonical signal transduction pathway and transcriptional responses mediating TGFB growth inhibitory effects (Pathway Figure Optical Character Recognition, )
Genes: CDC25A, SMAD2, SMAD3, SMAD4

## PMC2825553__F1
Interplay of cellular stress signals with apoptosis pathways (Pathway Figure Optical Character Recognition, )
Genes: BAX, BID, FADD, XIAP

## PMC2756670__F4
The proposed model underlying the potential lithogenic mechanisms of estrogen through the estrogen receptor 1 (ESR1) pathway in the liver (Pathway Figure Optical Character Recognition, )
Genes: ABCB11, ABCB4, ABCG5, ABCG8, ESR1

## PMC3152951__F1
Interaction between HCV and Nuclear Receptor-mediated Pathways (Pathway Figure Optical Character Recognition, )
Genes: CD36, CYP7A1, FAS, PPARA

## PMC2715000__F8
Summary of caspase 2-mediated signaling cascades in heat-induced germ cell apoptosis (Pathway Figure Optical Character Recognition, )
Genes: BAX, BCL2, GEM, MAPK14, NOS2

## PMC3159301__F1
Pathways involved in platelet hyperreactivity in DM patients and therapeutic targets (Pathway Figure Optical Character Recognition, )
Genes: MT-CO1, GC, IRS1, VASP

## PMC2752373__F1
Selected transformation pathways of tamoxifen and the main CYP enzymes involved (Pathway Figure Optical Character Recognition, )
Genes: CYP2B6, CYP2C19, CYP2C9, CYP2D6

## PMC3049195__F1
Proposed diphthamide biosynthesis pathway (Pathway Figure Optical Character Recognition, )
Genes: DPH1, DPH2, DPH3, DPH5

## PMC2784025__F8
Proposed model of the underlying mechanism by which NeuroD6 may bridge neuronal differentiation to survival (Pathway Figure Optical Character Recognition, )
Genes: APAF1, CASP3, CASP9, NEUROD6, XIAP

## PMC2713566__F1
Mitochondrial pathways of electron flow resulting from the substrates and inhibitors used in this study (Pathway Figure Optical Character Recognition, )
Genes: CIT, FES, MAL

## PMC2743272__F1
Mechanisms underlying the pleiotropic effects of statins in stroke (Pathway Figure Optical Character Recognition, )
Genes: BMP2, CDC42, ITPA, RAC1, RHOA

## PMC3130501__F1
Intrinsic and extrinsic apoptotic pathways (Pathway Figure Optical Character Recognition, )
Genes: BAD, BAX, BID, FADD, XIAP

## PMC3062538__F5
The regulation of IgA class switching. (Pathway Figure Optical Character Recognition, )
Genes: CD40, PIGR, TGFB1, TGFBI, TSLP

## PMC3010981__F1
Aldose Reductase Inhibition Prevents Metaplasia of Airway Epithelial Cells (Pathway Figure Optical Character Recognition, )
Genes: MUC5AC, MUC5B, STAT6

## PMC2727910__F1
Map of arachidonic acid (AA) cascade (Pathway Figure Optical Character Recognition, )
Genes: MT-CO1, LTA, LTB, PGD

## PMC2952492__F1
Regulation of neo-vascularization by SDF-1 (Pathway Figure Optical Character Recognition, )
Genes: CXCR4, EPO, TPO, VEGFA

## PMC10520887__F9
Porcine IKKE is involved in the STING-induced type I IFN antiviral response of the cytosolic DNA signaling pathway (Pathway Figure Optical Character Recognition, )
Genes: CGAS, IRF3, TBK1

## PMC2753863__F1
Examination of Association of Genes in the Serotonin System to Autism (Pathway Figure Optical Character Recognition, )
Genes: AANAT, DDC, TPH1, TPH2

## PMC10607711__F2
Propagation of pressure in the epidermis and certain mechanotransducers involving the modulation of mechanical stimuli in keratinocytes (Pathway Figure Optical Character Recognition, )
Genes: CASR, PIEZO1, TRPV4

## PMC3020905__F6
Molecular Basis for Vulnerability to Mitochondrial and Oxidative Stress in a Neuroendocrine CRI-G1 Cell Line (Pathway Figure Optical Character Recognition, )
Genes: ATF4, FTL, UBB

## PMC3137003__F2
The insulin and leptin-melanocortin signaling pathway is responsible for maintaining energy and metabolic balance by controlling appetite (Pathway Figure Optical Character Recognition, )
Genes: AGRP, MC4R, POMC

## PMC3122626__F9
The calcineurin signaling pathway in C (Pathway Figure Optical Character Recognition, )
Genes: CPA1, CPA2, FPR1, MID1, RCN1

## PMC3058380__F5
Focal adhesions in osteoneogenesis (Pathway Figure Optical Character Recognition, )
Genes: FYN, GRB2, MOS

## PMC2713319__F3
Apoptosis and Epithelial Injury in the Lungs (Pathway Figure Optical Character Recognition, )
Genes: CD14, FADD, FAS, IL1B, MYD88, TLR4

## PMC3180062__F8
Schematic Model of apoptotic signaling induced by targeting EphA2 gene by siRNA in MMC (Pathway Figure Optical Character Recognition, )
Genes: BAX, BID, CASP3, CASP9, EPHA2, FADD

## PMC2762943__F3
P53 pathway (Pathway Figure Optical Character Recognition, )
Genes: BAX, CCND1, E2F1, FAS, MDM2, MYC

## PMC2911016__F1
"Go upstream, young man": lessons learned from the p38 saga. (Pathway Figure Optical Character Recognition, )
Genes: ATF2, ELK1, MAPKAPK2, MYC

## PMC2754046__F1
Hypothetical schematic of a DAergic synapse (Pathway Figure Optical Character Recognition, )
Genes: COMT, DBH, TH

## PMC3232381__F1
Tumour necrosis factor receptor 1 (TNFR1) and its signalling pathways (Pathway Figure Optical Character Recognition, )
Genes: FADD, TRADD, TRAF2


Collection: PFOCR Pathway Figure Associations 2024
